TWF2 (Homo sapiens): relations recorded in curated interaction databases

TWF2 interacts with ACTA2 (IntAct/BioGRID) [PMID 28514442, 33961781]; ACTB (IntAct/BioGRID) [PMID 26496610, 28514442, 33961781, 35271311]; ACTBL2 (IntAct/BioGRID) [PMID 28514442, 33961781]; ACTC1 (IntAct/BioGRID) [PMID 28514442, 30890647, 33961781]; ACTG1 (BioGRID) [PMID 35271311]; ACTR1A (BioGRID) [PMID 34079125]; ACTR3B (IntAct/BioGRID) [PMID 17353931]; AHCY (IntAct) [PMID 28877994]; APEX1 (BioGRID) [PMID 22863883]; ARHGDIA (IntAct/BioGRID) [PMID 21900206]; ARIH2 (BioGRID) [PMID 22863883]; ASNS (BioGRID) [PMID 22863883]; BAG3 (BioGRID) [PMID 23824909]; BCL7A (IntAct/BioGRID) [PMID 28514442, 33961781]; BCL7C (IntAct/BioGRID) [PMID 28514442, 33961781]; CAP1 (IntAct/BioGRID) [PMID 28514442, 33961781]; CAP2 (IntAct/BioGRID) [PMID 28514442, 33961781]; CAPN2 (BioGRID) [PMID 22863883]; CAPZA1 (IntAct/BioGRID) [PMID 17353931]; CAPZA2 (IntAct/BioGRID) [PMID 17353931, 22863883]; CAPZB (IntAct/BioGRID) [PMID 17353931, 35271311]; CDH1 (BioGRID) [PMID 25468996]; CFTR (IntAct) [PMID 36012204]; CHGB (IntAct/BioGRID/HPRD) [PMID 16169070]; CTTN (IntAct) [PMID 28877994].
TWF2 interacts with ELOVL1 (IntAct/BioGRID) [PMID 17353931]; ENG (IntAct) [PMID 31540324]; ERC1 (IntAct/BioGRID) [PMID 17353931]; ERCC1 (BioGRID) [PMID 26344197]; FHIP1B (IntAct) [PMID 34882091]; FOXJ1 (IntAct/BioGRID) [PMID 21988832]; HK1 (BioGRID) [PMID 22863883]; HMGN2 (IntAct/BioGRID) [PMID 30021884]; HSPA1A (BioGRID) [PMID 32687490]; HSPA1B (BioGRID) [PMID 32687490]; HSPA7 (BioGRID) [PMID 32687490]; HSPA8 (BioGRID) [PMID 32687490]; HULC (BioGRID) [PMID 32572027]; ILK (IntAct/BioGRID) [PMID 21988832]; IQCB1 (IntAct/BioGRID) [PMID 21565611]; KIF14 (BioGRID) [PMID 31586073]; KRT31 (IntAct/BioGRID) [PMID 17353931]; KRT36 (IntAct/BioGRID) [PMID 17353931]; KRT82 (IntAct/BioGRID) [PMID 17353931]; KRT85 (IntAct/BioGRID) [PMID 17353931]; LIMA1 (IntAct/BioGRID) [PMID 26496610]; LRRK2 (IntAct) [PMID 31046837]; LYAR (IntAct/BioGRID) [PMID 17353931]; MCTS1 (BioGRID) [PMID 22863883]; MYC (BioGRID) [PMID 35013218].
TWF2 interacts with MYH9 (IntAct/BioGRID) [PMID 26496610]; MYO1C (IntAct/BioGRID) [PMID 26496610]; NANOG (BioGRID) [PMID 26687479]; NAPA (IntAct) [PMID 28877994]; NAPG (IntAct) [PMID 28877994]; NHLRC2 (BioGRID) [PMID 30397336]; NUPR1 (BioGRID) [PMID 32780723]; OGFOD1 (BioGRID) [PMID 22863883]; PAN2 (IntAct) [PMID 17353931]; PDIA4 (BioGRID) [PMID 22863883]; PHGDH (IntAct) [PMID 28877994]; PKM (BioGRID) [PMID 22863883]; PLAA (BioGRID) [PMID 22863883]; PLEKHA4 (BioGRID) [PMID 31091453]; PLEKHA7 (IntAct) [PMID 28877994]; PLPBP (BioGRID) [PMID 22863883]; POT1 (IntAct/BioGRID) [PMID 21044950]; POTEF (BioGRID) [PMID 33961781]; PRKN (BioGRID) [PMID 35256949]; PRNP (IntAct/BioGRID) [PMID 29791485]; PSMD9 (BioGRID) [PMID 22863883]; RPN1 (IntAct) [PMID 28877994]; RPRD1B (IntAct) [PMID 28877994]; RPSA (IntAct) [PMID 28877994]; RRBP1 (IntAct) [PMID 28877994].
TWF2 interacts with RSPRY1 (IntAct) [PMID 28877994]; RYBP (IntAct) [PMID 34316702]; SAFB (IntAct) [PMID 28877994]; SCARB2 (IntAct/BioGRID) [PMID 30833792]; SCPEP1 (BioGRID) [PMID 22863883]; SDC4 (IntAct) [PMID 28877994]; SEC13 (IntAct) [PMID 28877994]; SEC23A (IntAct) [PMID 28877994]; SEC23B (IntAct) [PMID 28877994]; SEC24C (IntAct) [PMID 28877994]; SEH1L (IntAct) [PMID 28877994]; SEMA7A (IntAct) [PMID 28877994]; SEPHS1 (IntAct) [PMID 28877994]; SEPTIN2 (IntAct) [PMID 28877994]; SEPTIN7 (IntAct) [PMID 28877994]; SERPINH1 (IntAct) [PMID 28877994]; SET (IntAct) [PMID 28877994]; SETD1A (IntAct) [PMID 28877994]; SF1 (IntAct) [PMID 28877994]; SFPQ (IntAct) [PMID 28877994]; SGF29 (IntAct) [PMID 28877994]; SGTA (IntAct) [PMID 28877994]; SH3BGRL (IntAct/BioGRID) [PMID 31980649]; SH3GL1 (IntAct) [PMID 28877994]; SH3KBP1 (IntAct) [PMID 28877994].
TWF2 interacts with SHKBP1 (IntAct) [PMID 28877994]; SIPA1L3 (IntAct) [PMID 28877994]; SLBP (IntAct) [PMID 28877994]; SMAD4 (BioGRID) [PMID 31932471]; SMN1 (IntAct) [PMID 28877994]; SMN2 (IntAct) [PMID 28877994]; SMTN (IntAct) [PMID 28877994]; SNRNP70 (IntAct) [PMID 28877994]; SNW1 (IntAct) [PMID 28877994]; SNX9 (IntAct) [PMID 28877994]; SORBS1 (IntAct) [PMID 28877994]; SORBS2 (IntAct) [PMID 28877994]; SPINT1 (IntAct) [PMID 28877994]; SPTAN1 (IntAct) [PMID 28877994]; SPTBN1 (IntAct) [PMID 28877994]; SQSTM1 (IntAct) [PMID 28877994]; SRC (IntAct) [PMID 28877994]; SRRM2 (IntAct) [PMID 28877994]; SRRT (IntAct) [PMID 28877994]; SSR1 (IntAct) [PMID 28877994]; STK26 (BioGRID) [PMID 22863883]; STOML2 (IntAct) [PMID 28877994]; STON2 (IntAct) [PMID 28877994]; STYX (BioGRID) [PMID 27432908]; SWSAP1 (IntAct) [PMID 31665741].
TWF2 interacts with SYNPO (IntAct/BioGRID) [PMID 26496610]; TBCB (BioGRID) [PMID 22863883]; TERF2IP (IntAct/BioGRID) [PMID 21044950]; TIPARP (BioGRID) [PMID 35439318]; TLN2 (BioGRID) [PMID 22939629]; TMOD3 (IntAct/BioGRID) [PMID 28514442, 33961781]; TRIM67 (BioGRID) [PMID 36215168]; TUBB2A (BioGRID) [PMID 22863883]; UBA6 (BioGRID) [PMID 22863883]; UBAC1 (BioGRID) [PMID 22939629]; UBL7 (BioGRID) [PMID 22939629]; UBXN1 (BioGRID) [PMID 22863883]; UHRF2 (BioGRID) [PMID 22939629]; UTP6 (BioGRID) [PMID 22939629]; VPS36 (BioGRID) [PMID 22939629]; VRK3 (IntAct/BioGRID) [PMID 17353931]; XPO1 (BioGRID) [PMID 22863883]; YWHAE (BioGRID) [PMID 22863883]; ZRANB1 (BioGRID) [PMID 35944360].